Organism: Mus musculus
Source: Gene Ontology annotations
Aspect: molecular function
Evidence codes: IBA biological aspect of ancestor; IDA direct assay; IEA electronic annotation; IPI physical interaction; ISO sequence orthology; ISS sequence or structural similarity

Genes annotated directly (27):
- Fxyd4 (FXYD domain-containing ion transport regulator 4): enables, IPI with UniProtKB:P06685 PMID:15743908; IPI with UniProtKB:P07340 PMID:15743908
- Wfs1 (wolframin ER transmembrane glycoprotein): enables, IDA PMID:17947299; IEA; ISO
- Snurf (SNRPN upstream reading frame): enables, IPI with Rad54l2 (has input Rad54l2) PMID:12058073
- Pkd2 (polycystin 2, transient receptor potential cation channel): enables, IPI with Vcp (has input Vcp) PMID:18178578
- Clpp (caseinolytic mitochondrial matrix peptidase proteolytic subunit): enables, IBA
- Atp6v0a2: enables, IBA
- Tmtc4 (transmembrane and tetratricopeptide repeat containing 4): enables, IEA; ISO PMID:30188326
- Nkain1: enables, IPI with Atp1b1 (has input Atp1b1) PMID:17606467
- Ar (androgen receptor): enables, IEA; ISO PMID:12058073
- Atp6v0a4: enables, IBA; IEA; ISO
- Esr1 (estrogen receptor 1 (alpha)): enables, IEA; ISO PMID:12058073
- Pex26 (peroxisomal biogenesis factor 26): enables, IBA; IEA; ISO
- Dnajc10 (DnaJ heat shock protein family (Hsp40) member C10): enables, IPI with UniProtKB:P07823 PMID:12446677; IEA; ISO
- Ank2 (ankyrin 2, brain): enables, IPI with Atp1a2 (occurs in heart) PMID:16292983; IPI with Atp1a1 (occurs in heart) PMID:16292983
- Sdf2l1 (stromal cell-derived factor 2-like 1): enables, IEA; ISO PMID:23444373
- Tunar (Tcl1 upstream neural differentiation associated RNA): enables, IPI with Atp2a2 PMID:35036403; ISO
- Derl1 (Der1-like domain family, member 1): enables, ISS; IEA; ISO
- Ruvbl2: enables, IPI with Ruvbl1 PMID:17636026; IEA
- Atxn3 (ataxin 3): enables, ISS; IEA; ISO
- Tmem106b (transmembrane protein 106B): enables, IPI with UniProtKB:Q15904 PMID:28728022; IEA; ISO PMID:28728022
- Fxyd3 (FXYD domain-containing ion transport regulator 3): enables, IPI with UniProtKB:P06685 PMID:15743908; IPI with UniProtKB:P07340 PMID:15743908; IPI with UniProtKB:Q63252 PMID:15743908
- Pgr (progesterone receptor): enables, IEA; ISO PMID:12058073
- Pde4d (phosphodiesterase 4D, cAMP specific): enables, IPI with Atp2a2 (occurs in heart) PMID:21903937; ISO
- Ruvbl1: enables, IPI with Ruvbl2 PMID:17636026; IEA
- Dbndd2 (dysbindin domain containing 2): enables, IDA PMID:18096156
- Atp5if1 (ATP synthase inhibitory factor subunit 1): enables, ISS; IBA; ISO
- Atp6v0a1: enables, IBA; IEA; ISO

Genes annotated directly: enables, ISO (33):
Grpel1 Adcy10 Nsfl1c Brsk2 Ppp3ca Hnrnpk Trpc6 Plk2 Ube4b Ufd1 Rac1 Rab6a Rab4a Nr1h2 Slc26a9 Chrna7 Arpc2 Ank1 Taf9 Nos1 Trpc1 Snta1 Svip Pik3r1 Grin2a
Syvn1 Bbc3 Atp6v1e1 S100a1 Rab3a Lhcgr Drd1 Fxyd1

Genes annotated directly: enables, IEA; ISO (36):
Ubxn1, Slc2a13, Tor1aip1, Cav1, Rala, Pex19, Selenos, Rdx, Nkd2, Abca1, Dnajb1, Atp1b3, Ralb, Pih1d1, Atp6v1g3, Nop58, Ptpn3, Aldob, Tor1aip2, Mettl21a, Nufip1, Ncstn, Atp1b1, Snx10, Snu13,
Fbl, Lck, Atp6v1g1, Ezr, Usp25, Ubxn6, Atp1b2, Znhit6, Hrc, Vcpkmt, Psen1

Genes annotated directly: enables, ISO; IEA (5):
- Actr3 (ARP3 actin-related protein 3)
- Atox1 (antioxidant 1 copper chaperone)
- Fxyd7 (FXYD domain-containing ion transport regulator 7)
- Nploc4 (NPL4 homolog, ubiquitin recognition factor)
- Trpc5 (transient receptor potential cation channel, subfamily C, member 5)

GO term: ATPase binding
Binding to an ATPase, any enzyme that catalyzes the hydrolysis of ATP.
Identifier: GO:0051117
Parent terms: is a enzyme binding
